Organism: Mus musculus
Source: Enrichr library KOMP2 Mouse Phenotypes 2022
Set type: genes associated with a phenotype
Resource: https://www.mousephenotype.org/

Genes (24):
- Aars2 (alanyl-tRNA synthetase 2, mitochondrial)
- Adipor1 (adiponectin receptor 1)
- Abcg8 (ATP binding cassette subfamily G member 8)
- Fbxo36 (F-box protein 36)
- Thra (thyroid hormone receptor alpha)
- Prss48 (serine protease 48)
- Aldob (aldolase B, fructose-bisphosphate)
- Aoc1 (amine oxidase, copper-containing 1)
- Cdc123 (cell division cycle 123)
- Dnase1l2 (deoxyribonuclease 1-like 2)
- Rxfp3 (relaxin family peptide receptor 3)
- Leprotl1 (leptin receptor overlapping transcript-like 1)
- Il17rd (interleukin 17 receptor D)
- Hmcn2 (hemicentin 2)
- Prdm8 (PR domain containing 8)
- Aak1 (AP2 associated kinase 1)
- Sirt1 (sirtuin 1)
- Ptch2 (patched 2)
- Prdm4 (PR domain containing 4)
- Abitram (actin binding transcription modulator)
- Calb1 (calbindin 1)
- Eftud2 (elongation factor Tu GTP binding domain containing 2)
- Nek1 (NIMA (never in mitosis gene a)-related expressed kinase 1)
- Phf8 (PHD finger protein 8)

Gene set: Abnormal Heart Left Ventricle Morphology (MP:0003921)
